Familial deafness
Homo sapiens, Enrichr library Rare Diseases GeneRIF ARCHS4 Predictions

Set type: genes associated with a disease
Resource: https://www.ncbi.nlm.nih.gov/gene/about-generif

Genes (200):
OGDH, CDC42BPB, CEP170B, ZC3H7B, EPS8L2, CTNND1, TRIM29, MGAT4B, ATP2A2, NFE2L1, NPLOC4, DAG1, BICDL2, PLCB3, CENPB, BLTP2, TMEM63B, GANAB, SH3GLB2, IQCE, MED25, CYFIP1, NUMA1, GIPC1, AGRN,
KIFC3, AKT1S1, DSP, ZSWIM8, CLDN4, KDM5C, APH1A, LSR, GNA11, TJP3, ARHGAP39, CNOT12, NCOR2, AGPAT3, SNX33, PERP, BAIAP2L1, EIF4G1, PTPA, ESRRA, ARHGAP35, SEC16A, LAD1, MST1R, TJP2,
EPHB4, INF2, GPR137, GPR107, SCAF1, GAK, TNRC18, SRCAP, GBF1, ANAPC2, ERF, FOXP4, PRR12, ARHGEF5, CLPTM1, JUP, ST6GALNAC2, NEO1, CAPN1, LRP5, FBXL19, CARD10, PRKCSH, HDLBP, PRSS8,
GTF3C1, SACK1H, NDST1, AKT1, AKAP1, MYO1C, CAMSAP3, PKD1P1, ESRP2, EPN3, SLC4A2, PLXNA1, MGRN1, SLC27A4, NACC1, ZNF664, CELSR1, RBM47, ZNF768, VPS37C, KIAA1671, SMG5, NOP9, NHSL3, ZMIZ2,
SLC39A7, WDTC1, CANT1, BAG6, RAB5B, ADAM15, KDELR1, SCRIB, PPARD, EPN1, ZDHHC5, SBF1, PPP1R16A, RANGAP1, SREBF1, CGN, CARM1, RAB25, SLC9A1, CCDC85C, DAB2IP, PCNX3, ADCY6, IRF6, BCAR1,
ARHGEF34P, B4GALNT3, DNM2, SACK1G, MYH14, ESRP1, DLST, STRN4, YBX2, FBRS, MYO5B, IGSF3, ELMO3, PHRF1, TRAF7, MINK1, PTPRF, HUWE1, TAOK2, INTS1, MYORG, MROH1, CUEDC1, ST14, PKP3,
SOX13, RAI1, CTNNA1, RP11-958N24.1, SERINC2, GRINA, CLUH, SCNN1A, MYO1D, SORBS3, VAV2, ATN1, DDR1, ANKRD52, ATP1A1, CDC42BPG, SPINT1, CDH1, CMTM4, MAST2, MICAL3, SSH3, PLCD3, PTK7, UPF1,
PRRC2A, PRRC2B, HR, KLF5, JAG2, ACVR1B, PLXNB1, MAPKBP1, SELENON, NECTIN1, INPPL1, LAMA5, KIF1C, PLXNB2, GNB2, AP3D1, ARHGEF16, ERBB3, ARHGEF11, AP2A1, DVL3, PTPN23, CIC, ACTN4, TBC1D9B
